Organism: Danio rerio
Source: Alliance of Genome Resources disease annotations
Evidence codes: IEA electronic annotation

Associated genes (3):
- calr3a (calreticulin 3a): implicated via orthology, IEA based on CALR (Hsa)
- daxx (death domain associated protein): marker via orthology, IEA based on DAXX (Hsa)
- calr (calreticulin): implicated via orthology, IEA based on CALR (Hsa)

Further genes annotated to more specific terms (92):
serpina10a lamc2 rictora pbrm1 btc pgfb cd68 ptk2ab chrnb5a acvr1ba dnmt3ba atrx kdm6a errfi1a mthfr cdk6 eef2l2 itgb1a cdkn1bb men1 tgfbr2a ptk2aa tgfbr2b tp73 igf1ra
rarab bcl2a lamb3 eno2 fat1a eef2a.2 chrna3 fgfr3 igf1rb ret raraa lama3 hspa1b mtor pgfa trpa1a ccnd1 pmp22a slit2 fat1b mgmt slc2a2 rictorb pbrm1l acvr1bb
prlrb rad52 kmt2d hbba2 pik3r1 apoa1b axin2 chrnb4 foxa1 syt13 met csf1ra pcsk1 spa17 cdk4 sstr1b chrna5 apoa1a prlra kdm6al hsp70l hsp70.3 pmp22b e2f1 itgb1b
trpa1b dnmt3bb.1 dnmt3bb.2 max skp2 serpina10b cdkn1ba chrna9a csf1rb cyp24a1 atm eef2a.1 eef2b grp dnmt3bb.3 bcl2b hsp70.1

Disease: neuroendocrine tumor
An endocrine gland cancer that has material basis in neuroendocrine cells.
Identifier: DOID:169
Synonyms: neuroendocrine neoplasm; neuroendocrine tumors
Parent terms: is a endocrine gland cancer; is a neuroectodermal tumor
Child terms with annotated genes: small intestine carcinoid neuroendocrine tumor (9); islet cell tumor (15); neuroendocrine carcinoma (70); intestinal neuroendocrine benign tumor (1); gastrinoma (6)
